Factor: Crebbp (CREB binding protein)
Species: Mus musculus
Database: ChIP-Atlas target genes
Method: ChIP-seq peaks within 1 kb of the transcription start site, averaged over public experiments; at most 1,000 genes are listed

Genes ranked by mean peak score (1000):
Pnrc1, Nfkbia, Nr4a1, Cltc, Hspe1, Hspd1, Sde2, Rbks, Babam2, Atp2b1, Ten1, Acox1, Tpt1, Mmut, Cenpq, Klf10, Rpl27, Uspl1, AW549877, Dynlt2a2, Dynlt2a3, Nme1, Ubald1, Nsun6, Arl5b,
Klf11, Tcte3, U2surp, Gpcpd1, Rcan1, Ermardl2, Ilf3, Nolc1, Stat3, Isy1, Hjurp, A730008H23Rik, Ccdc85c, Ermardl1, Ddx20, Ermard, Slc35a4, Apbb3, Slc35e1, Srebf2, Ilrun, Btg2, Nampt, Rheb, Thrap3,
Hspa4, Pim3, Pomp, Mt1, Ccnt1, Map3k6, Coq10b, Adrm1, Trmt2a, Ranbp1, Yars1, S100pbp, Ndrg1, Sspn, Pdk4, Dusp1, Smndc1, Susd6, Kmt2a, Ifnar1, Tomm20, Wdfy2, Klf15, Sh3gl1, Crem,
Esyt2, Ppard, Ube2q1, Htra2, Usp36, Snrpc, Sik1, Odc1, Ndufs7, Ap1g1, Acaa2, Dyrk1a, Fbxw7, Kifc1, Get4, Cenpu, Qtman, Sh3glb1, Mob4, Naa35, Ddx50, Usp32, Trappc9, Ppp1r15b, Cd63,
Klf7, Pafah1b2, Eprs1, Spty2d1, Ube2n, Hes1, Golga5, Ech1, Calm3, Hspa8, Skic2, Nelfe, Sik3, Nfat5, Mapk6, Cdkn2aip, Cdk4, Nr1d2, Faf1, Atp5f1d, Lin52, Aldh6a1, Setx, Ube2f, Spg11,
Tnfaip3, Insig1, Usp2, BC003965, Eef1g, Mettl23, Smim14, Azin1, Frg2f1, Foxj3, Pfdn4, Atxn2l, Rbm39, Rmnd1, Dcph1, Mapk14, Msi2, Ctnnb1, Lamp1, Ankrd11, Tomt, Lamtor1, Polr2e, Rbm4b, Nup153,
Setd3, Ccnk, Nabp1, Kifc5b, Tssc4, Cdk11b, Trpm3, Herpud2, Fbxl3, Gpatch8, Txnl4b, Dhx38, Uchl5, Ro60, Med6, Dot1l, Tef, Vps26c, Dhx8, Zyx, Dnaja1, Mtmr14, Clpx, Rabgef1, Ikzf5,
Acadsb, Tex2, Sfxn2, Arl3, Hinfp, Zer1, Cfap20, Orc4, Mbd5, Cipc, Narf, Ccnt2, Cct8, Zfp655, Rpl21, Dguok, Slc25a25, Ubr4, Xpnpep3, St13, Skil, Rps29, Prkab2, Napa, Hibch,
Mlycd, Arih1, Ap5z1, Ddit3, Cdk13, Bhlhe40, Mthfd1, Hsp90aa1, Polg, Pcbp2, Ubac2, Sik2, Actb, Slc25a32, Dcaf13, Hmgcs1, Cluh, Opa3, Ccdc107, Vps29, Rad9b, Nup54, Ube2d3, Zfat, Dgat1,
Kbtbd3, Aasdhppt, Nopchap1, Birc6, Usp12, Etf1, Bkgd, Oser1, Zbtb40, Rab33b, Ranbp2, Txnip, Ptp4a2, Tmed2, H4c3, Cox18, Ubxn1, Kmt2c, Vamp3, Avpi1, Csrnp1, Dnajc16, Gnpnat1, Gorasp2, Colgalt1,
Tinf2, Man1b1, Ppm1a, Nuf2, Pbld2, Hnrnph3, H4c14, Slc3a2, Proser1, Nhlrc3, Actr3, Plekhf2, Erf, Cox20, Pde8a, Sardh, Diaph1, Rbm25, Akap11, Gmfb, Sacm1l, Snx29, Amdhd2, Psmd3, Phb2,
Emg1, Eif4b, Apold1, Prr14l, Erlin2, Nfe2l2, Cnot10, Mief1, Zfp335, Oplah, Eif4a1, Isoc2a, Aacs, Nub1, Pdap1, Bud31, Tmem41b, Mrpl45, Birc2, Ccni, 2010109A12Rik, Zcwpw1, Rpia, Rrp8, Ilk,
Mepce, Lonp2, Ndufv1, Tsc1, Itgb1, Crebl2, Slc39a13, Sphk2, Tut7, Pck1, Hexim2, Socs5, Leng8, Serf2, Usp19, Rpl18, Ist1, Prkag1, Arf4, Srrm2, Ltbr, Cox5a, Arhgap12, Spring1, Rnft2,
Hnrnpf, Rpl22, Kpna3, Bsdc1, Hps5, Gtf2h1, Itprid2, Ahcyl1, Rpl27a, Nip7, Cog8, Ublcp1, Mon2, Zfp706, Eif2s1, Atp6v1d, Hnrnpa2b1, Cbx3, Samd1, Osmr, Phf5a, Aco2, Dnajb9, Ythdf3, Chordc1,
Bnip3l, Mnt, Pcbp1, Aebp2, Psmb2, Acsl1, Ppp4r3b, Thumpd3, Rnf115, Polr3c, Rpl9, Lias, Casc3, Tmem135, Snx11, Eps15, Mtrex, Dhx29, Nvl, Ift46, Tmem167b, Rps3a1, Zfand5, Them4, Irf2bpl,
Selenok, Mcl1, Abat, Cyp24a1, Zfp446, Exd1, Chp1, Mccc1, Yif1b, Hnrnpd, Pcmtd1, Epg5, Pcx, Styxl1, Mdh2, Mpp7, Med23, Clic4, Hpd, Zbtb2, Errfi1, Tmem222, Tcf3, Baz1b, Arpc2,
Supt4a, Sec16a, Dnajb2, Phf7, Bap1, Atg10, Cox7a2, Rab6a, Kdm3a, Amotl2, Sh3tc1, Epn1, Mettl25, Ccdc59, Tspan4, Hint3, Nup133, Gpn3, Fam216a, Zfp62, Wdr1, Hivep1, Wdr77, Atp5pb, Rab5if,
Gpbp1, Ciart, Rnf7, Zfp142, Bcs1l, Rab1a, Ptcd1, Cpsf4, Jund, Ints10, Tfrc, Atf4, Usp38, Gtf2a1, Zfpl1, Cdca5, Ski, Krr1, Rer1, Morn1, Ccnl1, Mlf2, Sp4, Pxmp2, Pole,
Spag9, Pip4p1, H4c8, Dnajc13, Ep400, Cnot8, Ccny, Zfp408, Zfp41, Rab5a, Mmaa, Pip5k1c, Fyco1, Dcp1a, Hspa9, Slc26a8, Ap1ar, Slc33a1, Xpc, Lsm3, Ppp1r10, Tbc1d14, Usp4, Mrps18b, Pak1ip1,
Pabpc1, Acy1, Ube2j2, Spata1, Gng5, Bmp2k, Nbeal1, Stag1, Picalm, Myl12a, Aaas, Wbp4, Elf1, Ppara, Csnk1g2, Cyp51, Nat9, Dclre1b, Ap4b1, Hibadh, Adss, Rap2a, Ell2, Rapgef3, Rapgef6,
Mtf2, Serp1, Eif2a, Slc38a12, Cisd3, Brpf1, Nup107, Tchhl1, Rsbn1, Polr1has, Polr1h, Por, Gar1, Ube2d2a, Mfsd8, Pdxk, Inpp5a, Tsga10, Slc4a4, Khdrbs1, Usp3, Myl6b, Uap1, Atf2, Ythdf2,
Abcf2, Usp34, Phf20, Trappc8, Nudt9, Carm1, Rora, Ndel1, Atg5, Per3, Uvssa, Zhx3, Atg16l1, Tnrc6c, Camk2d, Fam20b, Gale, Nfkbil1, Atp6v1g2, Cops7a, Cacybp, Rac1, Btg1, Abhd4, Slc10a6,
Ankrd24, Inpp5k, Slc25a3, Nol8, Cenpp, Spred2, Pik3ca, Fam76a, Abhd18, Ube4b, Ldlrad3, Clcc1, Usp28, Pcnp, Wdr43, Kmt2b, Casp8ap2, Stk38l, Ctdsp2, Slain2, Hbegf, Crocc, Rps12, Gclm, Smad6,
Phf13, Denr, Rpl37, Cth, Sirt6, Sar1a, Sec31a, Rpl3, Ddx17, Mtch1, Mef2a, Virma, Cstf3, Knl1, Ppp1ccb, Ppp1cc, Prkce, Nup93, Pigm, Zfp36l1, Ywhaz, Eif1, Ubap2l, Ltap1, Atp6v0d1,
Sumo2, Pgghg, Arfgap2, Aspscr1, Adnp, Daxx, Ptma, Dad1, Tiprl, Eef2, Dusp3, Gga1, Tob1, Rwdd1, Fzd4, Bcl7b, Tcea1, Ddost, Shld2, Glud1, Pcyt2, Nptn, Eif5, Tfb2m, Cnst,
Zbtb37, Rab11a, Wdr45b, Atad2, Psmd12, Repin1, Txn2, Ddb2, Ankrd37, Seh1l, Cyth1, Dohh, Pcyt1a, Sptan1, Smg7, Cops4, Abhd11, Cbs, Mien1, Srpra, Foxred1, Ythdc1, Ppp1cb, H3c14, Ubtd1,
Mms19, Ppp6c, Cdc42bpb, H2ac18, Irf2bp2, Osbpl8, Wwp1, Abhd8, Taok3, Pdp2, Agl, Rnf185, H1f7, Kbtbd7, Crebzf, Cic, Idh1, Spsb1, Mrpl44, Stx16, Hspa1l, Hspa1a, H3c15, Klhl9, Cd164,
Pex16, Lrrc61, Smarcd2, Rfesd, Tada1, Cbl, Lclat1, Atf3, Sec24a, Klf3, Etfrf1, Dnai7, Fmc1, Tfcp2, Snx8, Utp3, Acaa1a, Mrpl34, Amz2, Dnajb12, Asxl2, Ncbp3, Eloa, Hdac5, Sdhb,
Srsf10, Mgat1, Rsrc2, Maz, Kntc1, Nelfa, Mapkapk5, Tut1, Ube2b, Rab10, H2ac19, Csnk1a1, Fkbp1a, Exosc5, Bckdha, Ttc32, Mideas, Phlpp1, Tdp2, Acot13, Pcca, Acadm, Ints4, Dazap2, Ppp1ca,
Ppp1r11, Vps18, Ssbp2, Rragc, Fdxacb1, Cfap68, Strn, Anks3, Dnaaf8, Tbck, Aimp1, Ankrd40, Ppp2ca, Id1, Xpo1, Prmt5, Ticam1, Hsp90ab1, Pdk1, Mindy2, Usp8, Ccdc126, Ap4e1, Rrn3, Opa1,
Atp5mc3, Rnf139, Gosr2, Pcif1, Rev1, Pip4p2, Fitm2, Snx3, Tbc1d10c, Srp19, Nek4, Lsm14b, Anapc11, Alyref, Cdc50a, Fnip2, Wwox, Septin2, Hdlbp, Dus1l, Sf3b2, Prkcsh, Odad3, Trpm7, Cpsf1,
Tnfaip1, Ift20, Gtf2e2, Pcna, Prkrip1, Pim1, Mdc1, Ing4, Tmem250, Parp2, Gbe1, Sod2, Lrrc8a, Zfand2a, Trim41, Smc6, Gen1, Hnrnpa3, Xpnpep1, Mturn, Pkn2, Get1, Nfyc, Vcl, Kctd5,
Cep120, Vdac1, Ippk, Junb, Rpl29, Dpy19l4, Chmp7, Slc6a19, Srsf4, Spen, Tmem198, Chpf, Thap12, Fzr1, Klf13, Mafk, Arf6, Rps20, Dnajc14, Dusp6, Irf2, Srd5a3, Pnpla8, Mrpl30, Mitd1,
Ipo5, Nagk, Kbtbd2, Sirt2, Nfkbib, Bod1l, Ddt, Rel, Brd10, Atxn7l3, Scrib, Slc25a39, Ddit4, Snx17, Eif2b4, Dnajb4, Plekhg2, Insr, Trak1, Otud7b, Ncbp2, Ncbp2as2, Ccdc47, Arhgap31, Clptm1,
Cobll1, Srp54c, Srp54b, Ap5s1, Tbcel, Hapstr1, Siral2, Tmem198b, Sertad2, Asph, Polr2a, Pdss1, Rsrp1, Ddx42, Ptp4a1, Vmp1, Ptrh2, Sec61a1, Mesd, Fcho2, Nop14, Grk4, Psmd8, Pak1, Srsf1,
Uba6, Rmnd5a, Ntmt1, Dnajb1, Jade1, Tbc1d1, Rps19, Nrbf2, Scaf11, Tor1aip2, Klf2, Oga, Zfp91, Lpxn, Mrps33, Tbl1xr1, Kdsr, Rangap1, Psma1, Chmp5, Bag1, Sass6, Stk40, Kat6a, Klhl24,
Psma6, Arl8b, Gspt1, Homer3, Wasl, Myd88, Galk2, Asb1, Fubp1, Zfp628, Ttc14, Zgrf1, Larp7, Ppib, Cdc37l1, Raly, Ergic2, Dhx33, Tspan14, Ndufa10, Ccar1, Sft2d2, Camk2n1, Harbi1, Atg13,
Ppip5k2, Gin1, Unk, Ndufa5, Gne, Asb15, Tor1aip1, Aip, Pbx1, Timm13, Tpst2, BC004004, Cebpb, Psmg1, Pygo2, Mtmr3, Zc3h18, Cops2, Rassf1, Pofut2, Rchy1, Gtpbp4, Rpl15, Nkiras1, Vapa,
Prdm4, Adpgk, Tmub2, Galnt11, Dop1b, Mcrs1, Slc25a33, Stat1, Nfkbiz, Gstm1, Pias4, Clptm1l, Map3k2, Ccser2, Zfp384, G2e3, Zfp623, Tmem170b, Zfp868, Cdc34, Heatr5a, Slc35a5, Atg3, Srsf7, Morc3,
Mrpl17, Jarid2, Tpm4, Psmb3, Snx1, Zfp511, Tubgcp2, Exoc5, Ap5m1, Eci2, Aasdh, Anapc4, Fchsd2, Prdx1, Ilf2, Fam227b, Dtwd1, Tmem65, Atp5mc2, Asah1, Dnpep, Tnrc18, Ube3c, Cycs, Egln2
